Organism: Rattus norvegicus
Source: Alliance of Genome Resources disease annotations
Evidence codes: IEA electronic annotation; IEP expression pattern; IMP mutant phenotype

Associated genes (19):
- Adipor2 (adiponectin receptor 2): marker, IEP PMID:23797890
- Apoc3 (apolipoprotein C3): implicated via orthology, IEA based on APOC3 (Hsa)
- Ccl5 (C-C motif chemokine ligand 5): marker via orthology, IEA based on CCL5 (Hsa)
- Coq2 (coenzyme Q2, polyprenyltransferase): marker, IEP PMID:26296322
- Hnf1a (HNF1 homeobox A): implicated via orthology, IEA based on HNF1A (Hsa)
- Hspd1 (heat shock protein family D (Hsp60) member 1): implicated via orthology, IEA based on HSPD1 (Hsa)
- Hspd1l1 (heat shock protein family D (Hsp60) member 1 like 1): implicated via orthology, IEA based on HSPD1 (Hsa)
- Lep (leptin): implicated, IMP PMID:22948215; IMP (Lep<em1Sage>) PMID:22948215
- Lepr (leptin receptor): implicated, IMP PMID:26537785; IMP (Lepr<em4Lizh>) PMID:26537785; IMP PMID:27465994; 1 more
- Neurod1 (neuronal differentiation 1): implicated via orthology, IEA based on NEUROD1 (Hsa)
- Neurog3 (neurogenin 3): implicated via orthology, IEA based on NEUROG3 (Hsa)
- Pax6 (paired box 6): implicated via orthology, IEA based on PAX6 (Hsa)
- Plac8 (placenta associated 8): marker, IEP PMID:26296322
- Plekhs1 (pleckstrin homology domain containing S1): marker, IEP PMID:27523322
- Pon1 (paraoxonase 1): implicated via orthology, IEA based on PON1 (Hsa)
- Prdx3 (peroxiredoxin 3): marker, IEP PMID:27523322
- RT1-Ba (RT1 class II, locus Ba): implicated via orthology, IEA based on HLA-DQA1 (Hsa)
- Slc27a1 (solute carrier family 27 member 1): marker, IEP PMID:15281014
- Wfs1 (wolframin ER transmembrane glycoprotein): implicated, IMP PMID:29976929; IMP (Wfs1<em1Ptsn>) PMID:29976929

Disease: glucose intolerance
A pathological state in which BLOOD GLUCOSE level is less than approximately 140 mg/100 ml of PLASMA at fasting, and above approximately 200 mg/100 ml plasma at 30-, 60-, or 90-minute during a GLUCOSE TOLERANCE TEST. This condition is seen frequently in DIABETES MELLITUS, but also occurs with other diseases and MALNUTRITION.
Identifier: DOID:10603
Synonyms: glucose intolerances; glucose malabsorption; impaired glucose tolerance; impaired glucose tolerances; malabsorption of glucose
Parent terms: is a hyperglycemia
